Organism: Homo sapiens
Source: Human Phenotype Ontology gene annotations
Further genes annotated only to more specific terms: 1102

Genes with this phenotype in their diseases (71):
- AARS1 (alanyl-tRNA synthetase 1): Non-specific early-onset epileptic encephalopathy (ORPHA:442835, very rare)
- ACTL6B (actin like 6B): Non-specific early-onset epileptic encephalopathy (ORPHA:442835, very rare)
- AP3B2 (adaptor related protein complex 3 subunit beta 2): Non-specific early-onset epileptic encephalopathy (ORPHA:442835, very rare)
- ATP1A2 (ATPase Na+/K+ transporting subunit alpha 2): Non-specific early-onset epileptic encephalopathy (ORPHA:442835, very rare); Alternating hemiplegia of childhood (ORPHA:2131, frequent)
- ATP1A3 (ATPase Na+/K+ transporting subunit alpha 3): Non-specific early-onset epileptic encephalopathy (ORPHA:442835, very rare); Alternating hemiplegia of childhood (ORPHA:2131, frequent)
- ATP6V1A (ATPase H+ transporting V1 subunit A): Non-specific early-onset epileptic encephalopathy (ORPHA:442835, very rare)
- CACNA1A (calcium voltage-gated channel subunit alpha1 A): Non-specific early-onset epileptic encephalopathy (ORPHA:442835, very rare); Alternating hemiplegia of childhood (ORPHA:2131, frequent)
- CACNA1B (calcium voltage-gated channel subunit alpha1 B): Non-specific early-onset epileptic encephalopathy (ORPHA:442835, very rare)
- CACNA2D1 (calcium voltage-gated channel auxiliary subunit alpha2delta 1): Non-specific early-onset epileptic encephalopathy (ORPHA:442835, very rare)
- CDK19 (cyclin dependent kinase 19): Non-specific early-onset epileptic encephalopathy (ORPHA:442835, very rare)
- CELF2 (CUGBP Elav-like family member 2): Non-specific early-onset epileptic encephalopathy (ORPHA:442835, very rare)
- CLTC (clathrin heavy chain): Non-specific early-onset epileptic encephalopathy (ORPHA:442835, very rare)
- CNKSR2 (connector enhancer of kinase suppressor of Ras 2): Non-specific early-onset epileptic encephalopathy (ORPHA:442835, very rare)
- COL25A1 (collagen type XXV alpha 1 chain): Congenital fibrosis of extraocular muscles (ORPHA:45358, frequent)
- CYFIP2 (cytoplasmic FMR1 interacting protein 2): Non-specific early-onset epileptic encephalopathy (ORPHA:442835, very rare)
- DALRD3 (DALR anticodon binding domain containing 3): Non-specific early-onset epileptic encephalopathy (ORPHA:442835, very rare)
- DEPDC5 (DEP domain containing 5, GATOR1 subcomplex subunit): Non-specific early-onset epileptic encephalopathy (ORPHA:442835, very rare)
- DHDDS (dehydrodolichyl diphosphate synthase subunit): Non-specific early-onset epileptic encephalopathy (ORPHA:442835, very rare)
- DNM1 (dynamin 1): Non-specific early-onset epileptic encephalopathy (ORPHA:442835, very rare)
- EEF1A2 (eukaryotic translation elongation factor 1 alpha 2): Non-specific early-onset epileptic encephalopathy (ORPHA:442835, very rare)
- FBXO28 (F-box protein 28): Non-specific early-onset epileptic encephalopathy (ORPHA:442835, very rare)
- FGF12 (fibroblast growth factor 12): Non-specific early-onset epileptic encephalopathy (ORPHA:442835, very rare)
- FOXG1 (forkhead box G1): Non-specific early-onset epileptic encephalopathy (ORPHA:442835, very rare)
- FZR1 (fizzy and cell division cycle 20 related 1): Non-specific early-onset epileptic encephalopathy (ORPHA:442835, very rare)
- GABBR2 (gamma-aminobutyric acid type B receptor subunit 2): Non-specific early-onset epileptic encephalopathy (ORPHA:442835, very rare)
- GABRA2 (gamma-aminobutyric acid type A receptor subunit alpha2): Non-specific early-onset epileptic encephalopathy (ORPHA:442835, very rare)
- GABRA5 (gamma-aminobutyric acid type A receptor subunit alpha5): Non-specific early-onset epileptic encephalopathy (ORPHA:442835, very rare)
- GABRB2 (gamma-aminobutyric acid type A receptor subunit beta2): Non-specific early-onset epileptic encephalopathy (ORPHA:442835, very rare)
- GABRG2 (gamma-aminobutyric acid type A receptor subunit gamma2): Non-specific early-onset epileptic encephalopathy (ORPHA:442835, very rare)
- GM2A (ganglioside GM2 activator): GM2 gangliosidosis, AB variant (ORPHA:309246, frequent)
- GRIN2A (glutamate ionotropic receptor NMDA type subunit 2A): Early-onset epileptic encephalopathy and intellectual disability due to GRIN2A mutation (ORPHA:289266, occasional)
- GRIN2D (glutamate ionotropic receptor NMDA type subunit 2D): Non-specific early-onset epileptic encephalopathy (ORPHA:442835, very rare)
- HCN1 (hyperpolarization activated cyclic nucleotide gated potassium channel 1): Non-specific early-onset epileptic encephalopathy (ORPHA:442835, very rare)
- HTT (huntingtin): Juvenile Huntington disease (ORPHA:248111, frequent)
- KCNA2 (potassium voltage-gated channel subfamily A member 2): Non-specific early-onset epileptic encephalopathy (ORPHA:442835, very rare)
- KCNB1 (potassium voltage-gated channel subfamily B member 1): Non-specific early-onset epileptic encephalopathy (ORPHA:442835, very rare)
- KCNC2 (potassium voltage-gated channel subfamily C member 2): Non-specific early-onset epileptic encephalopathy (ORPHA:442835, very rare)
- KCNH5 (potassium voltage-gated channel subfamily H member 5): Non-specific early-onset epileptic encephalopathy (ORPHA:442835, very rare)
- KIF21A (kinesin family member 21A): Congenital fibrosis of extraocular muscles (ORPHA:45358, frequent)
- MDGA2 (MAM domain containing glycosylphosphatidylinositol anchor 2): Non-specific early-onset epileptic encephalopathy (ORPHA:442835, very rare)
- MT-TL2 (mitochondrially encoded tRNA leucine 2 (CUN)): Alternating hemiplegia of childhood (ORPHA:2131, frequent)
- NADK2 (NAD kinase 2, mitochondrial): Progressive encephalopathy with leukodystrophy due to DECR deficiency (ORPHA:431361, frequent)
- NECAP1 (NECAP endocytosis associated 1): Non-specific early-onset epileptic encephalopathy (ORPHA:442835, very rare)
- NTRK2 (neurotrophic receptor tyrosine kinase 2): Non-specific early-onset epileptic encephalopathy (ORPHA:442835, very rare)
- NUS1 (NUS1 dehydrodolichyl diphosphate synthase subunit): Non-specific early-onset epileptic encephalopathy (ORPHA:442835, very rare)
- PACS2 (phosphofurin acidic cluster sorting protein 2): Non-specific early-onset epileptic encephalopathy (ORPHA:442835, very rare)
- PARS2 (prolyl-tRNA synthetase 2, mitochondrial): Non-specific early-onset epileptic encephalopathy (ORPHA:442835, very rare)
- PHOX2A (paired like homeobox 2A): Congenital fibrosis of extraocular muscles (ORPHA:45358, frequent)
- PPP3CA (protein phosphatase 3 catalytic subunit alpha): Non-specific early-onset epileptic encephalopathy (ORPHA:442835, very rare)
- RHOBTB2 (Rho related BTB domain containing 2): Alternating hemiplegia of childhood (ORPHA:2131, frequent)
- SCN1A (sodium voltage-gated channel alpha subunit 1): Non-specific early-onset epileptic encephalopathy (ORPHA:442835, very rare)
- SCN2A (sodium voltage-gated channel alpha subunit 2): Alternating hemiplegia of childhood (ORPHA:2131, frequent)
- SCN3A (sodium voltage-gated channel alpha subunit 3): Non-specific early-onset epileptic encephalopathy (ORPHA:442835, very rare)
- SCN8A (sodium voltage-gated channel alpha subunit 8): Non-specific early-onset epileptic encephalopathy (ORPHA:442835, very rare)
- SLC13A5 (solute carrier family 13 member 5): Non-specific early-onset epileptic encephalopathy (ORPHA:442835, very rare)
- SLC1A2 (solute carrier family 1 member 2): Non-specific early-onset epileptic encephalopathy (ORPHA:442835, very rare)
- SLC1A3 (solute carrier family 1 member 3): Alternating hemiplegia of childhood (ORPHA:2131, frequent)
- SLC2A1 (solute carrier family 2 member 1): Alternating hemiplegia of childhood (ORPHA:2131, frequent)
- SLC38A3 (solute carrier family 38 member 3): Non-specific early-onset epileptic encephalopathy (ORPHA:442835, very rare)
- STUB1 (STIP1 homology and U-box containing protein 1): Autosomal recessive cerebellar ataxia due to STUB1 deficiency (ORPHA:412057, very rare)
- SYNGAP1 (synaptic Ras GTPase activating protein 1): Non-specific early-onset epileptic encephalopathy (ORPHA:442835, very rare)
- SYNJ1 (synaptojanin 1): Non-specific early-onset epileptic encephalopathy (ORPHA:442835, very rare)
- SZT2 (SZT2 subunit of KICSTOR complex): Non-specific early-onset epileptic encephalopathy (ORPHA:442835, very rare)
- TBCK (TBC1 domain containing kinase): TBCK-related encephalopathy-severe hypotonia-craniofacial dysmorphism syndrome (ORPHA:488632, very rare)
- TRAK1 (trafficking kinesin protein 1): Non-specific early-onset epileptic encephalopathy (ORPHA:442835, very rare)
- TUBA1A (tubulin alpha 1a): Tubulinopathy-associated dysgyria (ORPHA:467166, frequent); Congenital fibrosis of extraocular muscles (ORPHA:45358, frequent)
- TUBB2B (tubulin beta 2B class IIb): Tubulinopathy-associated dysgyria (ORPHA:467166, frequent); Congenital fibrosis of extraocular muscles (ORPHA:45358, frequent)
- TUBB3 (tubulin beta 3 class III): Tubulinopathy-associated dysgyria (ORPHA:467166, frequent); Congenital fibrosis of extraocular muscles (ORPHA:45358, frequent)
- UBA5 (ubiquitin like modifier activating enzyme 5): Non-specific early-onset epileptic encephalopathy (ORPHA:442835, very rare)
- UFSP2 (UFM1 specific peptidase 2): Non-specific early-onset epileptic encephalopathy (ORPHA:442835, very rare)
- YWHAG (tyrosine 3-monooxygenase/tryptophan 5-monooxygenase activation protein gamma): Non-specific early-onset epileptic encephalopathy (ORPHA:442835, very rare)

Phenotype: Abnormal involuntary eye movements
Anomalous movements of the eyes that occur without the subject wanting them to happen.
Identifier: HP:0012547
Parent terms: is a Abnormality of eye movement
Child terms with annotated genes: Nystagmus (1152); Paroxysmal involuntary eye movements (39); Uncontrolled eye movements (7); Opsoclonus (15); Ocular flutter (10); Absent Bell phenomenon (6)
